Organism: Homo sapiens
Source: DisGeNET, all sources
Class: Finding

Score 0.1 to 0.3 (6):
- MYO7A (myosin VIIA)
- PTCH1 (patched 1)
- CLRN1 (clarin 1)
- CHD7 (chromodomain helicase DNA binding protein 7)
- MARS2 (methionyl-tRNA synthetase 2, mitochondrial)
- CLRN1-AS1 (CLRN1 antisense RNA 1)

Disease: Mild hearing impairment
UMLS: C4022758
